Organism: Caenorhabditis elegans
Source: WormBase phenotype annotations

Genes whose perturbation gives this phenotype (3):
- smk-1 (Serine/threonine-protein phosphatase 4 regulatory subunit 3-like central domain-containing protein): (allele) WBPaper00000565
- rad-4: (allele) WBPaper00000565
- xpa-1 (XPA C-terminal domain-containing protein): (allele) WBPaper00000565

Phenotype: methyl methanesulfonate hypersensitive
Animals respond to the chemical mutagen methyl methanesulfonate (MMS) a methanesulfonate ester and alkylating agent at a lower concentration or a shorter exposure compared to control animals. In C. elegans, increased sensitivity to MMS can be observed as a decrease in egg hatch upon acute exposure or inhibition of growth after chronic exposure compared to control animals given the same treatment.
Identifier: WBPhenotype:0001667
Synonyms: MMS hypersensitive
Parent terms: is a methyl methanesulfonate response variant; is a chemical hypersensitive
